YTHDF1 (Homo sapiens): relations recorded in MSigDB transcription factor motif sets

YTHDF1 has its expression controlled by CEBPA; MEIS1.